# basal plate of m1

Organism: Mus musculus
Source: Enrichr library Allen Brain Atlas
Set type: genes expressed above or below the brain average in a brain structure
Resource: http://www.brain-map.org/

Up-regulated or higher (301):
Tsen15, Capza1, Sncg, SLCO1B3, Slc46a2, Cnst, Asnsd1, LOC100506944, Pde8a, Tmem45b, Pla1a, Acly, Esrrb, Ripk3, Bbs4, Ankrd55, Pdcd2, Rbpj, Lrrc27, Drd2, Kcnk9, Upf2, Ret, Coq6, Fam81b,
Apba1, Cd3g, Ppm1n, Mapk1ip1l, Snx6, Aldh1a1, Pcdhac1, Ggct, Pdilt, Slc6a4, Mark4, Sord, Popdc1, Coasy, Lix1, Gucy2c, Ap3s2, Chdh, Rai14, Nsmaf, Sv2c, Kcns3, Mpl, Prss21, Atpsckmt,
Pcdh9, Foxa2, Cdr2l, Awat2, CSHL1, Slc10a4, ZNF665, Vav1, Micos10, C12ORF5, Senp8, Kcnd3, Nanos3, Lrrc69, Angptl3, Foxa1, Grhpr, Phospho2, Nrip2, Lrrc3b, Cxcl2, Pms1, Exd1, Usp8, Xrcc3,
Isl2, Fam184a, Ankrd34b, Slfnl1, Slc37a2, Aldh1l1, Invs, Wwp2, Amtn, Abra, Thada, Ogdhl, Chrna5, Lair1, Slc18a2, Chrna4, Tmem154, Agtr2, Cdhr2, Cryba2, Inpp5f, Npas1, Spem1, Lsm5, Nlrp12,
Slc17a8, Fam169a, Recql5, Hsdl1, Ptger2, Slc13a1, P2rx5, Rassf6, Pptc7, Igsf10, Scgb3a2, Plb1, Rchy1, Mrpl19, Tmem53, C9orf72, Ddc, Alk, Shd, Apeh, Fchsd1, Gch1, Rida, Bcs1l, Iqcj,
Aldoc, Iars2, Slc45a1, Cast, Phactr2, Qprt, Col4a2, Tgfbr1, Sdsl, Efcab5, Rtn4ip1, Vma12, Lyzl4, Prkra, Ankrd24, Ppl, Gltpd2, Xcr1, Bnip2, Hgd, Sdc2, Rab34, En1, CYP2F1, Lrrc61,
Klhl1, Trim7, Antxr1, Cubn, Slain2, Dbx1, Timcc, Htr2b, Bcas1, B3gat3, Clrn3, Adgrv1, Kank4, Fnip2, Akr1b1, Spsb2, Cables2, Acmsd, Anxa10, Il13ra1, Chrnb3, C8ORF76, Klf11, Cetn1, Vmo1,
Tnn, C1ql2, Pax5, Slc18a3, ZNF275, Lbh, Kcng4, Glrx5, Ndufaf2, Orai1, Tspan12, Zfp14, Nsun4, Casp9, Kifc3, Wasf3, Spp1, Poc1b, Cryba1, Ttf2, Tubgcp3, Armcx6, Slc6a3, Rragb, C3ORF67,
Zcchc17, Esrrg, Zic3, Hcrtr1, Pigl, Chrna1, Asl, Sfn, Chaf1a, Glyctk, Chaf1b, Il22ra1, Eaf1, Mkrn2, Slc39a13, Coq7, Pip, Lefty2, Odf4, Mageh1, Rcan3, Mif, Gpr65, Sh2d7, Crebzf,
Ghsr, Cep43, Cct8, Sec24a, Clcn5, Slc4a9, Slc6a16, Ntsr1, LOC102723903, Tph2, Nhlrc1, Atic, Larp4, C9ORF9, Clgn, Cyb561d2, Tmem126b, Mos, Teddm1a, Serpini2, Carmil3, Cmklr2, Mboat1, Spin4, Kif3a,
Thbs1, Ano10, Mrpl21, Chrm5, Pbx3, Dennd1b, Ctnna1, Ppp2r2b, Ddx3x, Nemp1, Il1rl1, Eml2, Taar5, Fam170a, Sntb1, Ercc6l, Postn, Sgpp2, Kcnj14, Dnpep, Apoc4, Rit2, Crybb2, Th, Ints4,
Icmt, Clptm1l, Exosc4, Col11a1, Naa50, Tacr3, Cdc6, Gfra1, Lipa, Rab11a, Rnf170, Pappa, Ppip5k2, ZNF395, Ntn1, Ttc23l, Ufsp2, Gem, Dck, Pdcl3, Slc13a2, Slc35h1, Ccdc89, Fbxw10, Cxcl13,
Clic6

Down-regulated or lower (300):
Abhd12b, Abhd2, Acap2, Acap3, Adam7, Adamts20, Ap1s2, Ap4s1, Aqp2, Ar, Arid5a, Arl4a, Arpc2, Arpp21, Astn2, Atl2, Auts2, Axin2, B3gnt2, Bag4, Bahcc1, Bcl2l11, Btbd9, C1ORF95, C20ORF194,
C4ORF47, C6ORF15, C8ORF46, Ca11, Ca12, Calhm4, Calhm6, Camk1g, Camk2a, Catsper1, Ccdc86, Ccnd2, Cd37, Cd6, Cd68, Cdk19, Cdkl5, Cdx2, Cfap52, Chrm4, Clec4a2, Cnot3, Cnot8, Col7a1, Col9a3,
Crhr2, Crmp1, Cryl1, Ctcf, CYP21A2, Cyria, Dars2, Dbx2, Hrh2, Dhx33, Disp3, Dlgap1, Dnai3, Drc5, Dsc2, Dsg2, Dusp18, Dusp23, Dusp4, Dusp6, Dyrk1b, Dzip1l, Eef2kmt, Efhc1, Egfl7,
Egr1, Egr3, Hlf, Ets2, Exoc3l2, F11r, Fam81a, Fbn2, Fkbp5, Fndc3b, Foxl1, Fras1, Fuca2, G2e3, Gabra2, Gabrg3, Gadd45g, Gas7, Gatc, Gbp5, Gcc2, Ghrh, Gkn1, Gldc, Glod5,
Gm2a, Gmeb2, Gna14, Golga4, Golga7b, Gpr149, Gpr50, Gprc5a, Grm2, Grpr, Hand1, Hes5, Hivep3, Hnf4a, Hoxa3, Hoxb3, Hrh1, Id2, Ift27, Il18rap, Il1rap, Il21r, Il6, Inf2, Iqcf5,
Irf5, Islr2, Itga7, Iyd, Kcnip2, Kcnq5, Kcns2, Kctd17, KIAA0247, Klf9, Kmo, Krt24, Lhx2, Lhx6, Lmnb2, Lrrtm1, Ly96, Lypd4, Lysmd4, Man2a1, Map3k5, Mcm6, Mef2c, Mef2d, Meig1,
Mgat4a, Mid1, Midn, Mier2, Mindy4, Mixl1, Mlec, Mmd, Mphosph10, Mpig6b, Mstn, Mtpn, Myo1e, Mzf1, Ndst1, Ngfr, Nol4, Nppc, Nptx2, Npvf, Npy2r, Nr2c2ap, Nr3c1, Nuak1, Numb,
Otof, P2ry6, Pard3b, Pard6b, Pcdhga1, Pcdhga11, Pcdhga12, Pcdhga4, Pcdhga5, Pcdhga8, Pcdhga9, Pcdhgb2, Pdcd5, Pde7b, Pdlim5, Per1, Plcb2, Plxnb2, Pnrc2, Polq, Polr2g, Ppp3ca, Prag1, Prg2, Prkcg,
Prpf3, Prx, Psmd8, Psors1c2, Ptk2b, Ptprr, Pus3, Pxdn, Rai2, Rap2b, Rapgefl1, Rbfox1, Reln, Rem2, Rexo1, Rfc5, Rgs4, Rnf20, Ror2, Rprm, Rxfp2, S100a13, Scnn1a, Sec24d, Sel1l3,
Sema3a, Sema3c, Sephs2, Sf3b1, Shank3, Shb, Shc4, Shpk, Sidt1, Sipa1l1, Ska1, Ski, Slc16a2, Slc17a7, Slc1a3, Slc25a14, Slco1c1, Slco4c1, Son, Sorcs2, Sp110, Spata24, Spata2l, Sphk2, Spib,
Srsf4, Stil, Syt10, Tac2, Tbx4, Tcf4, Tcp11x2, Tctn2, Tex28, Tiam1, Tiam2, Tm2d2, Tmem198, Tmem215, Tmem52, Tnfaip8l3, Tnik, Tnrc18, Tns4, Tox, Traip, Trat1, Trhde, Trip6, Trp53i11,
Trps1, Tspan5, Txlnb, Txndc2, Ube2c, Ubxn6, Uhrf2, Unc5c, Usp2, Usp28, Usp36, Usp46, Vegfc, Vps45, Wdr82, Wwc1, Xrcc1, Ythdc1, Zbtb46, Zdhhc14, Zdhhc23, Zfp451, Zfyve21, Zic1, ZNF408
